microRNA set: chromosome
Species: Homo sapiens
Database: miEAA, miRPathDB GO Cellular component mature

microRNAs (204):
hsa-miR-200a-5p, hsa-miR-200c-3p, hsa-miR-192-5p, hsa-miR-19a-3p, hsa-miR-548h-3p, hsa-miR-3613-3p, hsa-miR-92a-3p, hsa-miR-222-3p, hsa-miR-654-5p, hsa-miR-6809-3p, hsa-miR-218-2-3p, hsa-miR-21-5p, hsa-miR-548as-3p, hsa-miR-548ac, hsa-miR-4766-5p, hsa-miR-301b-5p, hsa-miR-27b-3p, hsa-miR-3921, hsa-miR-29c-3p, hsa-miR-5011-5p, hsa-miR-193b-3p, hsa-miR-4262, hsa-miR-92b-3p, hsa-miR-31-5p, hsa-miR-548ay-3p,
hsa-miR-221-3p, hsa-miR-18a-5p, hsa-miR-4768-5p, hsa-miR-4713-5p, hsa-miR-4509, hsa-miR-100-5p, hsa-miR-200b-3p, hsa-miR-490-3p, hsa-miR-190a-3p, hsa-miR-1257, hsa-miR-4668-5p, hsa-miR-548d-3p, hsa-miR-6814-3p, hsa-miR-367-3p, hsa-miR-548x-3p, hsa-miR-6878-5p, hsa-miR-5692a, hsa-miR-548aq-3p, hsa-miR-29b-3p, hsa-miR-378a-3p, hsa-miR-638, hsa-miR-548at-5p, hsa-miR-5681b, hsa-miR-548z, hsa-miR-182-5p,
hsa-miR-548aa, hsa-miR-7844-5p, hsa-let-7g-3p, hsa-miR-548ae-3p, hsa-miR-548am-3p, hsa-miR-1277-5p, hsa-miR-181a-5p, hsa-miR-8076, hsa-miR-6889-5p, hsa-miR-153-5p, hsa-miR-770-5p, hsa-miR-548av-3p, hsa-miR-758-5p, hsa-miR-26a-5p, hsa-miR-548c-3p, hsa-miR-381-3p, hsa-miR-199b-5p, hsa-miR-1296-5p, hsa-miR-4778-5p, hsa-miR-4504, hsa-miR-2277-5p, hsa-miR-135a-5p, hsa-miR-29b-2-5p, hsa-miR-141-3p, hsa-miR-4653-5p,
hsa-miR-6833-3p, hsa-miR-6822-3p, hsa-miR-885-5p, hsa-let-7b-3p, hsa-miR-541-3p, hsa-miR-335-3p, hsa-miR-20a-5p, hsa-miR-3925-3p, hsa-let-7a-3p, hsa-miR-101-3p, hsa-miR-6731-5p, hsa-miR-548at-3p, hsa-miR-34a-5p, hsa-miR-485-3p, hsa-miR-218-5p, hsa-miR-30d-5p, hsa-miR-548l, hsa-miR-301a-5p, hsa-miR-135b-5p, hsa-miR-2110, hsa-miR-146a-3p, hsa-miR-181d-5p, hsa-miR-6083, hsa-let-7f-1-3p, hsa-miR-8057,
hsa-miR-1825, hsa-miR-196b-5p, hsa-miR-145-5p, hsa-miR-376a-3p, hsa-miR-624-3p, hsa-miR-548n, hsa-miR-204-5p, hsa-miR-320e, hsa-miR-629-3p, hsa-let-7c-5p, hsa-miR-329-5p, hsa-miR-186-5p, hsa-miR-6512-5p, hsa-miR-3978, hsa-miR-5701, hsa-miR-4452, hsa-miR-4666a-3p, hsa-miR-3179, hsa-miR-605-5p, hsa-miR-155-5p, hsa-miR-206, hsa-miR-183-3p, hsa-miR-1276, hsa-miR-92a-1-5p, hsa-miR-19b-3p,
hsa-miR-185-5p, hsa-miR-138-5p, hsa-miR-30c-5p, hsa-miR-223-3p, hsa-miR-760, hsa-miR-512-5p, hsa-miR-3692-3p, hsa-miR-215-5p, hsa-miR-144-3p, hsa-miR-548aj-3p, hsa-miR-555, hsa-miR-656-3p, hsa-miR-376b-3p, hsa-miR-199a-5p, hsa-miR-548ah-3p, hsa-miR-4798-5p, hsa-miR-17-5p, hsa-miR-6832-3p, hsa-miR-524-5p, hsa-miR-92a-2-5p, hsa-miR-6872-5p, hsa-miR-5571-5p, hsa-miR-300, hsa-miR-202-3p, hsa-miR-410-3p,
hsa-miR-1181, hsa-miR-4327, hsa-miR-29a-3p, hsa-miR-3117-3p, hsa-miR-296-3p, hsa-miR-33b-3p, hsa-miR-103a-3p, hsa-miR-548t-3p, hsa-miR-574-5p, hsa-miR-6845-3p, hsa-miR-6820-5p, hsa-miR-520d-5p, hsa-miR-203a-3p, hsa-miR-130a-3p, hsa-miR-4302, hsa-miR-584-5p, hsa-miR-211-5p, hsa-miR-22-3p, hsa-miR-93-5p, hsa-miR-6873-3p, hsa-miR-200b-5p, hsa-miR-200a-3p, hsa-miR-23a-3p, hsa-miR-4795-3p, hsa-miR-3162-3p,
hsa-miR-4712-5p, hsa-miR-4278, hsa-miR-6839-3p, hsa-miR-181b-5p, hsa-miR-6756-5p, hsa-miR-4768-3p, hsa-miR-513a-5p, hsa-miR-629-5p, hsa-miR-618, hsa-miR-4487, hsa-miR-149-5p, hsa-miR-510-5p, hsa-miR-181c-5p, hsa-miR-548bb-3p, hsa-miR-1246, hsa-miR-766-3p, hsa-miR-6766-5p, hsa-miR-107, hsa-miR-548ap-3p, hsa-miR-1179, hsa-miR-8085, hsa-miR-6777-5p, hsa-miR-25-3p, hsa-miR-98-3p, hsa-miR-130b-3p,
hsa-let-7f-2-3p, hsa-miR-27a-3p, hsa-miR-30b-5p, hsa-miR-5700
